Organism: Homo sapiens
Source: Harmonizome dataset GeneRIF Biological Term Annotations
Set type: biological term
Association: gene-biological term associations from literature-supported statements describing functions of genes
Measurement: association by literature curation

Genes (36):
BAALC BLNK CD19 CEBPA ERG EZHIP FLT3 FOXO3 FUS GATA2 HOXA11 HOXA7 HOXA9 IDH1 IDH2 ITGAM KMT2A KRAS LCN2 LEF1 MBTD1 MIR181A1 MIR181B1 MIR3151 MN1
MT-CO2 NME1 NME2 NPM1 NRAS PBX3 PITX2 RUNX1 SPARC TET2 WT1

Gene list: cytogenetically
